Organism: Caenorhabditis elegans
Source: Gene Ontology annotations
Aspect: molecular function
Evidence codes: IBA biological aspect of ancestor

Genes annotated directly (1):
- D1007.15 (Cation-transporting P-type ATPase C-terminal domain-containing protein;Cation_ATPase_C domain-containing protein): enables, IBA

GO term: P-type magnesium transporter activity
Enables the transfer of a solute or solutes from one side of a membrane to the other according to the reaction: ATP + H2O + Mg2+(out) = ADP + phosphate + Mg2+(in).
Identifier: GO:0015444
Synonyms: magnesium importing ATPase activity
Parent terms: is a magnesium ion transmembrane transporter activity; is a P-type ion transporter activity; is a ATPase-coupled monoatomic cation transmembrane transporter activity
